lymph node hypoplasia
Mus musculus, Mouse Genome Informatics, Mammalian Phenotype annotations of single-gene genotypes

decrease in the number of normal cells in normal arrangement in the lymph nodes, typically resulting in decreased size

Identifier: MP:0008101
Synonyms: decreased lymph node cellularity; hypoplastic lymph nodes
Parent terms: is a small lymph nodes

Genes whose perturbation gives this phenotype (38):
- Arhgap45 (Rho GTPase activating protein 45): Arhgap45<em1Ciphe>/Arhgap45<em1Ciphe> PMID:33719206
- Bcl3 (B cell leukemia/lymphoma 3): Bcl3<tm1Sbn>/Bcl3<tm1Sbn> PMID:9133427
- Ccl21a (C-C motif chemokine ligand 21 (serine)): plt/plt PMID:8405042
- Ccrl2 (C-C motif chemokine receptor-like 2): Ccrl2<tm1Ssoz>/Ccrl2<tm1Ssoz> PMID:20606167
- Cd3g (CD3 antigen, gamma polypeptide): Cd3g<tm1Amk>/Cd3g<tm1Amk> PMID:11160319
- Cd40lg (CD40 ligand): Cd40lg<tm1Imx>/Y PMID:7964465
- Chst3 (carbohydrate sulfotransferase 3): Chst3<tm1Tmu>/Chst3<tm1Tmu> PMID:23118208
- Ctla4 (cytotoxic T-lymphocyte-associated protein 4): Ctla4<tm1All>/Ctla4<tm1All> PMID:9256476
- Cytip (cytohesin 1 interacting protein): Cytip<tm1Tes>/Cytip<tm1Tes> PMID:16809763
- Dock2 (dedicator of cyto-kinesis 2): Dock2<tm1Tsas>/Dock2<tm1Tsas> PMID:11518968
- Flt3l (FMS-like tyrosine kinase 3 ligand): Flt3l<tm1Imx>/Flt3l<tm1Imx> PMID:10828034
- Foxn1 (forkhead box N1): Foxn1<nu-str>/Foxn1<nu-str>
- Galnt1 (polypeptide N-acetylgalactosaminyltransferase 1): Galnt1<tm1.1Jxm>/Galnt1<tm1.1Jxm> PMID:17923703
- Il15ra (interleukin 15 receptor, alpha chain): Il15ra<tm1.1Nsl>/Il15ra<tm1.1Nsl> PMID:11777964
- Il34 (interleukin 34): Il34<tm1b(EUCOMM)Wtsi>/Il34<tm1b(EUCOMM)Wtsi> PMID:22729249
- Il7 (interleukin 7): Il7<m1Jyen>/Il7<m1Jyen> PMID:17151827
- Il7r (interleukin 7 receptor): Il7r<tm1Imx>/Il7r<tm1Imx> PMID:7964471
- Itgb2 (integrin beta 2): Itgb2<tm1.1Arte>/Itgb2<tm1.1Arte> PMID:23823319
- Jak3 (Janus kinase 3): Jak3<tm1Ljb>/Jak3<tm1Ljb> PMID:7481767
- Lbr (lamin B receptor): Lbr<lym3>/Lbr<lym3> PMID:22105998
- Lcp2 (lymphocyte cytosolic protein 2): Lcp2<tm1.1Wz>/Lcp2<tm1.1Wz> PMID:19401562
- Mirc33: Mirc33<tm1.1Cwh>/Mirc33<tm1.1Cwh> PMID:22772450
- Myc (Myc proto-oncogene, bHLH transcription factor): Myc<tm1Atp>/Myc<+> PMID:11742404; Myc<tm1Atp>/Myc<tm2.1Atp> PMID:11742404
- Nckap1l (NCK associated protein 1 like): Nckap1l<m1Iri>/Nckap1l<m1Iri> PMID:19015308
- Nedd9 (neural precursor cell expressed, developmentally down-regulated gene 9): Nedd9<tm1Miku>/Nedd9<tm1Miku> PMID:16148091
- Nfatc3 (nuclear factor of activated T cells, cytoplasmic, calcineurin dependent 3): Nfatc3<tm1.1Grc>/Nfatc3<tm1.1Grc> PMID:17579027
- Prkdc (protein kinase, DNA activated, catalytic polypeptide): Prkdc<scid>/Prkdc<scid> PMID:6823332
- Rag2 (recombination activating gene 2): Rag2<tm1Fwa>/Rag2<tm1Fwa> PMID:1547487
- Sell (selectin, lymphocyte): Sell<tm1Pest>/Sell<tm1Pest> PMID:8976188; Sell<tm1Tft>/Sell<tm1Tft> PMID:14614858; Sell<tm2Tft>/Sell<tm2Tft> PMID:14614858
- Sgpl1 (sphingosine phosphate lyase 1): Sgpl1<Gt(OST58278)Lex>/Sgpl1<Gt(OST58278)Lex> PMID:19119317
- Sit1 (suppression inducing transmembrane adaptor 1): Sit1<tm1Lsmn>/Sit1<tm1Lsmn> PMID:16107703
- Slc35c1 (solute carrier family 35, member C1): Slc35c1<tm1Cknr>/Slc35c1<tm1Cknr> PMID:17276979
- Tnf (tumor necrosis factor): Tnf<tm1Ljo>/Tnf<tm1Ljo> PMID:12496444
- Tnfsf13b (tumor necrosis factor (ligand) superfamily, member 13b): Tnfsf13b<tm1Cleg>/Tnfsf13b<tm1Cleg> PMID:11520463
- Tnfsf15 (tumor necrosis factor (ligand) superfamily, member 15): Tnfsf15<tm1Hluo>/Tnfsf15<tm1Hluo> PMID:24140642
- Trat1 (T cell receptor associated transmembrane adaptor 1): Trat1<tm1Lsmn>/Trat1<tm1Lsmn> PMID:16612002
- Xrcc5 (X-ray repair complementing 5): Xrcc5<tm1Dbr>/Xrcc5<tm1Dbr> PMID:8756720
- Zeb1 (zinc finger E-box binding homeobox 1): Zeb1<tm1Yhi>/Zeb1<tm1Yhi> PMID:9126927
